Set: Paris-Trousseau thrombocytopenia ORPHA:851
Species: Homo sapiens
Database: Enrichr library Orphanet Augmented 2021
Set type: genes associated with a disease
Resource: http://www.orphadata.org/

Genes (101):
ABI3, ALOX5AP, APBB1IP, APOBEC3G, ARHGAP15, ARHGAP25, ARHGAP30, ARHGAP9, ARHGDIB, ARHGEF6, BIN2, C11orf21, CARD16, CARD8, CASP1, CD244, CD300A, CD37, CD48, CD52, CD53, CD79B, CD84, CD93, CEACAM21,
CSF2RB, CTSS, CYTH4, CYTIP, DOCK2, DOK2, EVI2A, EVI2B, FERMT3, FGR, FLI1, FYB1, GAB3, GIMAP1, GIMAP2, GIMAP4, GIMAP5, GIMAP6, GIMAP7, GIMAP8, GMFG, GPR183, GPR65, GPSM3, GRAP,
GVINP1, HCLS1, HVCN1, ICAM2, IKZF1, IL16, INPP5D, IRAG2, ITGA4, ITGAL, ITGB2, JAML, KLHL6, LAIR1, LAPTM5, LCP2, LSP1, LST1, MYO1F, MYO1G, NCF1, NCF4, NCKAP1L, P2RY8, PARVG,
PECAM1, PIK3CG, PLEK, PSTPIP1, PTPN22, PTPN7, PTPRC, RASAL3, RCSD1, RGS18, SAMD9L, SAMSN1, SASH3, SELPLG, SLA, SNX20, SRGN, TAGAP, TASL, TIPE2, TMEM71, TNFRSF1B, TRAF3IP3, UBA7, WDFY4,
WIPF1
